GO term: transmembrane receptor protein kinase activity
Species: Macaca mulatta
Database: Gene Ontology annotations
Description: Combining with a signal and transmitting the signal from one side of the membrane to the other to initiate a change in cell activity by catalysis of the reaction: a protein + ATP = a phosphoprotein + ADP.
Identifier: GO:0019199
Parent terms: is a protein kinase activity; is a transmembrane signaling receptor activity
Child terms with annotated genes: transmembrane receptor protein serine/threonine kinase activity (17); transmembrane receptor protein tyrosine kinase activity (56)
Aspect: molecular function
Evidence codes: IEA electronic annotation

Genes annotated directly (1):
- TEK (TEK receptor tyrosine kinase): enables, IEA

Further genes annotated to more specific terms (72):
- ACVR1 (activin A receptor type 1)
- ACVR1B (activin A receptor type 1B)
- ACVR1C (activin A receptor type 1C)
- ACVR2A (activin A receptor type 2A)
- ACVR2B (activin A receptor type 2B)
- ACVRL1 (activin A receptor like type 1)
- ALK (ALK receptor tyrosine kinase)
- AMHR2 (anti-Mullerian hormone receptor type 2)
- AXL (AXL receptor tyrosine kinase)
- BMPR1A (bone morphogenetic protein receptor type 1A)
- BMPR1B (bone morphogenetic protein receptor type 1B)
- BMPR2 (bone morphogenetic protein receptor type 2)
- CSF1R (colony stimulating factor 1 receptor)
- DDR1 (discoidin domain receptor tyrosine kinase 1)
- DDR2 (discoidin domain receptor tyrosine kinase 2)
- EFEMP1 (EGF containing fibulin extracellular matrix protein 1)
- EGFR (epidermal growth factor receptor)
- EPHA1 (EPH receptor A1)
- EPHA10 (EPH receptor A10)
- EPHA2 (EPH receptor A2)
- EPHA3 (EPH receptor A3)
- EPHA4 (EPH receptor A4)
- EPHA5 (EPH receptor A5)
- EPHA6 (EPH receptor A6)
- EPHA7 (EPH receptor A7)
- EPHA8 (EPH receptor A8)
- EPHB1 (EPH receptor B1)
- EPHB2 (EPH receptor B2)
- EPHB3 (EPH receptor B3)
- EPHB4 (EPH receptor B4)
- EPHB6 (EPH receptor B6)
- ERBB2 (erb-b2 receptor tyrosine kinase 2)
- ERBB3 (erb-b2 receptor tyrosine kinase 3)
- ERBB4 (erb-b2 receptor tyrosine kinase 4)
- FGFR1 (fibroblast growth factor receptor 1)
- FGFR2 (fibroblast growth factor receptor 2)
- FGFR3 (fibroblast growth factor receptor 3)
- FGFRL1 (fibroblast growth factor receptor like 1)
- FLT1 (fms related receptor tyrosine kinase 1)
- FLT3 (fms related receptor tyrosine kinase 3)
- FLT4 (fms related receptor tyrosine kinase 4)
- HJV (hemojuvelin BMP co-receptor)
- IGF1R (insulin like growth factor 1 receptor)
- INSR (insulin receptor)
- INSRR (insulin receptor related receptor)
- KDR (kinase insert domain receptor)
- KIT (KIT proto-oncogene, receptor tyrosine kinase)
- LOC100427419 (lymphocyte antigen 6G6e)
- LTK (leukocyte receptor tyrosine kinase)
- MERTK (MER proto-oncogene, tyrosine kinase)
- MET (MET proto-oncogene, receptor tyrosine kinase)
- MST1R (macrophage stimulating 1 receptor)
- MUSK (muscle associated receptor tyrosine kinase)
- NRP1 (neuropilin 1)
- NRP2 (neuropilin 2)
- NTRK1 (neurotrophic receptor tyrosine kinase 1)
- NTRK2 (neurotrophic receptor tyrosine kinase 2)
- NTRK3 (neurotrophic receptor tyrosine kinase 3)
- PDGFRA (platelet derived growth factor receptor alpha)
- PDGFRB (platelet derived growth factor receptor beta)
- PDGFRL (platelet derived growth factor receptor like)
- RET (ret proto-oncogene)
- ROR2 (receptor tyrosine kinase like orphan receptor 2)
- ROS1 (ROS proto-oncogene 1, receptor tyrosine kinase)
- SOSTDC1 (sclerostin domain containing 1)
- TGFBR1 (transforming growth factor beta receptor 1)
- TGFBR2 (transforming growth factor beta receptor 2)
- TGFBR3 (transforming growth factor beta receptor 3)
- TGFBR3L (transforming growth factor beta receptor 3 like)
- TIE1 (tyrosine kinase with immunoglobulin like and EGF like domains 1)
- TYRO3 (TYRO3 protein tyrosine kinase)
- ZNF346 (zinc finger protein 346)
